Organism: Danio rerio
Source: Gene Ontology annotations
Aspect: biological process
Evidence codes: IBA biological aspect of ancestor; IEA electronic annotation; IMP mutant phenotype; ISS sequence or structural similarity

Genes annotated directly (3):
- slc39a1 (solute carrier family 39 member 1): involved in, ISS
- slc39a14 (solute carrier family 39 member 14): involved in, ISS
- slc39a9 (solute carrier family 39 member 9): acts upstream of or within, IMP PMID:32973303 | involved in, ISS

Genes annotated directly: involved in, IBA (7):
slc30a4 slc39a7 slc30a1a slc30a10 slc30a1b slc39a13 slc30a2

Genes annotated directly: involved in, IEA (5):
slc30a8, slc30a9, slc39a11, slc39a3, slc39a4

Further genes annotated to more specific terms (7):
- slc30a6 (solute carrier family 30 member 6)
- slc39a6 (solute carrier family 39 member 6)
- slc30a5 (solute carrier family 30 member 5)
- slc39a10 (solute carrier family 39 member 10)
- slc39a8 (solute carrier family 39 member 8)
- slc39a5 (solute carrier family 39 member 5)
- slc30a7 (solute carrier family 30 member 7)

GO term: zinc ion transmembrane transport
A process in which a zinc II ion is transported from one side of a membrane to the other by means of some agent such as a transporter or pore.
Identifier: GO:0071577
Synonyms: zinc II ion transmembrane transport; zinc ion membrane transport; zinc transmembrane transport
Parent terms: is a zinc ion transport; is a monoatomic cation transmembrane transport
Child terms with annotated genes: zinc ion import into organelle (4); zinc ion import across plasma membrane (6)
